GO term: 4-aminobutyrate:2-oxoglutarate transaminase activity
Species: Drosophila melanogaster
Database: Gene Ontology annotations
Description: Catalysis of the reaction: 2-oxoglutarate + 4-aminobutanoate = L-glutamate + succinate semialdehyde.
Identifier: GO:0034386
Parent terms: is a transaminase activity
Aspect: molecular function
Evidence codes: IEA electronic annotation; IMP mutant phenotype; ISS sequence or structural similarity

Genes annotated directly (1):
- Gabat (gamma-aminobutyric acid transaminase): enables, IMP PMID:24637426; IEA; ISS
